regulation of axon diameter
Bos taurus, Gene Ontology annotations

Any process that modulates the rate, direction or extent of axon growth such that the correct diameter is attained and maintained.

Identifier: GO:0031133
Parent terms: is a regulation of cell projection size; is a regulation of axonogenesis
Aspect: biological process
Evidence codes: ISS sequence or structural similarity

Genes annotated directly (1):
- NEFL (neurofilament light chain): involved in, ISS
